Organism: Homo sapiens
Source: ChEA3 tissue library, fibroblast
Content: genes co-expressed with the factor in samples of this tissue

Co-expressed genes (300):
DNAH1, MLLT6, ACIN1, ZNF664, KDM2A, YJEFN3, WDR82, ATXN7L3, PIP4K2B, CMTR1, ASXL1, APH1A, RP11-552E4.3, VWA8P1, LLGL1, KHNYN, HDGF, PBX2, SENP3, MTA2, DLST, EEF2, YAP1, PEX5, NUMA1,
UBTF, GANAB, GPR107, RGP1, BLTP2, C15orf62, STAT5B, MTND5P29, ZNF512B, SNRNP200, UPF1, TRRAP, EXOC7, GTPBP2, PLCG1, RAD23B, SLC35E2B, ATXN1L, ARHGEF25, INPPL1, U2AF2, BAG6, MTA1, WDTC1, CDC42BPB,
RPL7A, UNC119B, SYMPK, TRAF7, ZBTB12, HIRA, CABIN1, ARHGEF2, SMCR8, ZNF687, APP, LSM14B, AC019181.3, CPSF7, SMG5, PIP5K1A, MECP2, ZBTB22, CRYZP1, CHD4, CNOT12, SH3GLB2, PRRC2A, DDB1, MTMR12,
ZC3H7B, XPO6, GLYR1, CSDE1, RAB11FIP3, TAOK2, USP19, ATP2A2, ATRN, CMTM4, NFE2L1, JOSD1, DCAF8, CDK12, GRK2, LEMD2, ABL1, HNRNPL, MEGF8, CTDSP2, RXRB, NOP9, AGBL3, KIRREL1, DDX17,
ANAPC2, AXIN1, RBM15B, PRPF19, CCAR2, POFUT1, ORMDL3, SH2B1, PTK7, MAST2, KIAA1614, ADCY3, TASOR2, AARS1, DNAJB2, ZNF646, MNMIP1, SLC39A7, GMEB2, TCF20, CHD3, DOCK1, AP2A2, KDM5C, TMEM62,
MAPKAPK2, ARHGEF11, SMARCD1, SBNO2, EIF4B, VAV2, CHRNA10, UBE3C, VARS2, NEURL4, SIAH2, DDX23, GNL1, RP5-1158E12.2, STX5, KMT2B, OBSL1, FAM53C, SUPT6H, UBE2Z, AKT2, TTC7A, GCN1, XPOT, FAM168B,
ZBTB7B, NOTCH2, PRRC2B, ICE1, NPLOC4, TBC1D2B, SND1, PTPA, FBXL19, PCBP2, ATXN2L, PPP1R9B, CLSTN1, FOXO4, MSS51, INO80E, FBXW11, MAML1, ZFYVE9, MAVS, MBTPS1, TRAPPC10, SNRNP70, DHX37, RABL6,
MED12, CIRBP, NELFB, ADCY6, TNPO2, ZZEF1, MCM3AP, CSNK1G2, RAB35, MLLT1, RPSAP20, ISY1-RAB43, CTC-281F24.5, DPY19L1, SP1, CARM1, NIPAL2, HNRNPA0, MAN2A2, ZSWIM8, TEKTIP1, TRIO, SCRIB, KDM4A, UBN1,
PLEKHM2, WDR6, FAF2, CENPB, ADAR, SPINDOC, KMT5B, FAM168A, RPTOR, FLNA, CLPTM1L, HNRNPUL1, SSRP1, ZNF592, PPP6R2, PKD1P1, LONP1, CUL9, SRC, PABPC4, MID1IP1, ARFGAP1, DVL2, BRD1, ATP1A1,
UBFD1, NR2C2, MOGS, MEPCE, ATF4, PRKCSH, LDB1, RPL4, DENND5A, SRRM2, PI4KA, NDST1, UBE2E1, DAG1, STK11, RTEL1-TNFRSF6B, AKT1, WRNIP1, PRPF8, CIZ1, DLG4, RPL37, DIDO1, DNM2, SF3A1,
TAF15, DYNLL2, RNF40, CIC, ADIPOR2, ZFP41, CUL7, MAPK8IP3, EIF4G1, GNAS, EHBP1L1, MSL1, SEC16A, CTNNA1, ARHGAP35, BTBD2, SELENON, SF1, HNRNPUL2-BSCL2, ERF, AJUBA, LAMP1, B4GALT5, RAPGEF1, ERGIC1,
STRN4, ATP8B2, GIGYF1, DGCR2, CHTF8, CTDSP1, PHF8, MAZ, RP11-958N24.1, MLEC, USF2, NEK9, ESYT2, HUWE1, HNRNPUL2, MINK1, RPL12, PTBP1, NLGN2, DDX39B, ILF3, HNRNPK, LIMK1, GSK3B, TMEM94

Transcription factor: ZNF740 (zinc finger protein 740)
